Organism: Mus musculus
Source: Enrichr library miRTarBase 2017
Set type: experimentally supported targets of a microRNA
Resource: http://mirtarbase.mbc.nctu.edu.tw/

Genes (22):
Iars2, Azi2, Twist2, Taf3, Kcnj2, Rc3h2, Mideas, Kctd12, Eed, Maml3, C6ORF222, Septin8, Pirb, Fzd3, Crem, Atp8b1, Ehf, Ccser1, Tyw1, Atf7, Dstyk, Usp6nl

Gene set: mmu-miR-323-3p
